# JNJ_73924149

Organism: Homo sapiens
Source: Probes & Drugs

Targets (5):
- SLC6A4 (solute carrier family 6 member 4): biochemical pActivity 5.58
- ADRA2B (adrenoceptor alpha 2B): biochemical pActivity 5.43
- SIGMAR1 (sigma receptor chaperone 1): biochemical pActivity 7.2
- SLC6A3 (solute carrier family 6 member 3): biochemical pActivity 5.28
- TMEM97 (transmembrane protein 97): biochemical pActivity 5.86
